Disease: mitochondrial DNA depletion syndrome 6
Species: Mus musculus
Database: Alliance of Genome Resources disease annotations
Description: A mitochondrial DNA depletion syndrome that is characterized by infantile onset of progressive liver failure, often leading to death in the first year of life, and has material basis in autosomal recessive inheritance of homozygous or compound heterozygous mutation in the mitochondrial inner membrane protein MPV17 gene on chromosome 2p23.
Identifier: DOID:0080125
Synonyms: mitochondrial DNA depletion syndrome 6 (hepatocerebral type); MPV17-associated hepatocerebral MDS; MPV17-related hepatocerebral mitochondrial DNA depletion syndrome; MPV17-RELATED MITOCHONDRIAL DNA MAINTENANCE DEFECT; MTDPS6; Navajo familial neurogenic arthropathy
Parent terms: is a autosomal recessive disease; is a mitochondrial DNA depletion syndrome; is a liver disease; is a peripheral nervous system disease; is a Nervous System Heredodegenerative Disorders
Evidence codes: IEA electronic annotation

Associated genes (4):
- Mpv17 (MpV17 mitochondrial inner membrane protein): implicated via orthology, IEA based on MPV17 (Hsa), Mpv17 (Dme), SYM1 (Sce)
- Mpv17l (Mpv17 transgene, kidney disease mutant-like): implicated via orthology, IEA based on SYM1 (Sce)
- Mpv17l2 (MPV17 mitochondrial membrane protein-like 2): implicated via orthology, IEA based on SYM1 (Sce)
- Pxmp2 (peroxisomal membrane protein 2): implicated via orthology, IEA based on SYM1 (Sce)
